oligodendroglioma
Homo sapiens, Enrichr library DisGeNET

Set type: genes associated with a disease
Resource: https://www.disgenet.org

Genes (181):
ACLY, ADCYAP1R1, ADM, AJAP1, ANXA1, AP5Z1, APC, ARHGAP24, ARHGAP35, ARHGDIA, ARHGEF16, ASCL1, ATAD3A, ATAD3B, ATN1, ATRX, AURKA, BCAN, BCL2, BCL2L1, BEX2, BICRA, BIRC5, BRAF, BTG2,
CACNA1F, CAV1, CCND1, CD44, CD63, CDH1, CDK2, CDK4, CDKN1B, CDKN2A, CDKN2B, CDKN2C, CHI3L1, CIB1, CIC, CITED4, CNP, CNTN2, CNTNAP1, CNTNAP2, COL11A2, CREB1, CRISP2, CSE1L, DCX,
DERL1, DES, DFFB, DIRAS3, DMBT1, DTX1, DUSP2, EDIL3, EDNRB, EGFR, ERCC2, ETV4, EZH2, FGF2, FGFR1, FLT1, FUBP1, FXN, GDF15, GDNF, GEMIN7, GFAP, GFOD3P, GSTM1, GSTP1,
HES1, HES6, HEY1, HMGB1, HNRNPA1, HNRNPA1P10, HPSE, IDH1, IDH2, IGFBP2, IL13, IL2, IL2RB, INA, ITGA2B, KCNA5, KIAA1549, KLF6, LGALS1, LGALS3, LHX3, LRIG1, LRIG2, MAL2, MAP3K8,
MBP, MDM2, MELK, MET, MGMT, MIB1, MIR134, MIR137, MIR409, MKI67, MRPL28, MSH6, MXD4, MYT1L, NDC80, NES, NKX2-2, NOP53, NOTCH1, NOTCH2, NPY, NXT1, OLIG1, OLIG2, PARP1,
PARVG, PCNA, PDE3B, PDGFA, PDGFRA, PIK3CA, POT1, POU3F1, PRDX6, PRSS55, PSMA5, PSMG1, PTEN, PTGS2, PTPRZ1, RAB2A, RAB3D, RAC1, RASA1, REST, RGS6, RIMS2, RTN4, RYBP, SLC5A8,
SLC9A1, SMARCA2, SMARCA4, SMARCB1, SNCB, SOX10, SOX2, SPZ1, SST, STAR, STMN1, SUB1, SULT1E1, SULT2A1, SYN1, SYP, TERT, TFPI, THBS1, TIMP4, TNR, TP53, TP73, TSC22D1, TUBB3,
TYROBP, VEGFA, WT1-AS, XRCC6P5, ZAP70, ZNF296
